Organism: Homo sapiens
Source: miEAA, NPInter mature

microRNAs (10):
- hsa-miR-214-3p
- hsa-miR-29c-3p
- hsa-miR-761
- hsa-miR-2117
- hsa-miR-22-3p
- hsa-miR-92a-2-5p
- hsa-miR-29a-3p
- hsa-miR-105-3p
- hsa-miR-29b-2-5p
- hsa-miR-412-3p

microRNA set: BRSK2
